Relations of Homo sapiens RPL19 in curated interaction databases, through Pathway Commons (part 2 of 2)

RPL19 interacts with RPL7L1 (BioGRID) [PMID 33961781]; RPL8 (IntAct/BioGRID) [PMID 22939629, 25901680, 26344197, 29143818, 33479117, 35271311]; RPL9 (IntAct/BioGRID) [PMID 22939629, 25901680, 26344197, 29143818, 33479117, 35271311]; RPL9P7 (IntAct/BioGRID) [PMID 22939629, 25901680, 26344197, 29143818, 33479117, 35271311]; RPL9P8 (IntAct/BioGRID) [PMID 22939629, 25901680, 26344197, 29143818, 33479117, 35271311]; RPLP0 (BioGRID) [PMID 22863883, 22939629, 26344197, 33961781, 35271311]; RPLP0P6 (BioGRID) [PMID 22939629]; RPLP1 (BioGRID) [PMID 22863883, 26344197, 35271311]; RPLP2 (BioGRID) [PMID 26344197, 35271311]; RPS10 (IntAct/BioGRID) [PMID 25901680, 26344197, 29143818, 33961781]; RPS11 (IntAct/BioGRID) [PMID 22939629, 25901680, 26344197, 29143818, 35271311]; RPS12 (IntAct/BioGRID) [PMID 22939629, 26344197, 29143818, 35271311]; RPS13 (IntAct/BioGRID) [PMID 22939629, 25901680, 26344197, 29143818, 33961781]; RPS14 (IntAct/BioGRID) [PMID 22939629, 25901680, 26344197, 29143818, 33961781, 35271311]; RPS15 (IntAct/BioGRID) [PMID 25901680, 26344197, 29143818, 33961781]; RPS15A (IntAct/BioGRID) [PMID 22939629, 25901680, 26344197, 29143818, 35271311]; RPS16 (IntAct/BioGRID) [PMID 22939629, 25901680, 26344197, 29143818, 33961781, 35271311]; RPS17 (IntAct/BioGRID) [PMID 22939629, 25901680, 29143818, 33961781]; RPS18 (IntAct/BioGRID) [PMID 25901680, 26344197, 29143818, 35271311]; RPS19 (IntAct/BioGRID) [PMID 22939629, 25901680, 26344197, 29143818, 33961781, 35271311]; RPS2 (IntAct/BioGRID) [PMID 22939629, 25901680, 26344197, 29143818, 33961781, 35271311]; RPS20 (IntAct/BioGRID) [PMID 22939629, 25901680, 26344197, 29143818, 35271311]; RPS21 (IntAct/BioGRID) [PMID 22939629, 25901680, 29143818, 35271311]; RPS23 (IntAct/BioGRID) [PMID 22939629, 25901680, 26344197, 29143818, 35271311]; RPS24 (IntAct/BioGRID) [PMID 22939629, 25901680, 29143818, 33961781, 35271311].
RPL19 interacts with RPS25 (IntAct/BioGRID) [PMID 22939629, 25901680, 26344197, 29143818, 35271311]; RPS26 (IntAct/BioGRID) [PMID 22939629, 25901680, 26344197, 29143818, 35271311]; RPS27 (IntAct/BioGRID) [PMID 25901680, 29143818, 35271311]; RPS27A (IntAct/BioGRID) [PMID 22939629, 25901680, 29143818, 33961781]; RPS27L (BioGRID) [PMID 22939629, 35271311]; RPS28 (IntAct/BioGRID) [PMID 22939629, 25901680, 29143818, 33961781, 35271311]; RPS29 (IntAct/BioGRID) [PMID 25901680, 26344197, 29143818]; RPS3 (IntAct/BioGRID) [PMID 22939629, 25901680, 26344197, 29143818, 33961781]; RPS3A (IntAct/BioGRID) [PMID 22939629, 25901680, 26344197, 29143818, 33961781, 35271311]; RPS4X (IntAct/BioGRID) [PMID 22939629, 25901680, 26344197, 29143818, 35271311]; RPS4Y2 (BioGRID) [PMID 33961781]; RPS5 (IntAct/BioGRID) [PMID 22939629, 25901680, 26344197, 29143818, 33961781, 35271311]; RPS6 (IntAct/BioGRID) [PMID 22939629, 25901680, 26344197, 29143818, 29568061, 33961781 and 1 more]; RPS6KB2 (BioGRID) [PMID 25324306]; RPS7 (IntAct/BioGRID) [PMID 22939629, 25901680, 26344197, 29143818, 35271311]; RPS8 (IntAct/BioGRID) [PMID 22939629, 25901680, 26344197, 28514442, 29143818, 33961781 and 1 more]; RPS9 (IntAct/BioGRID) [PMID 22939629, 25901680, 26344197, 29143818]; RPSA (IntAct/BioGRID) [PMID 22939629, 25901680, 26344197, 29143818, 33961781]; RRP12 (BioGRID) [PMID 33961781]; RRP1B (IntAct) [PMID 20926688]; RRP8 (BioGRID) [PMID 33961781]; RRS1 (BioGRID) [PMID 22939629]; RSBN1 (BioGRID) [PMID 33961781]; RSBN1L (BioGRID) [PMID 33961781]; RSL1D1 (BioGRID) [PMID 22939629, 33961781].
RPL19 interacts with RSL24D1 (BioGRID) [PMID 33961781]; SART3 (IntAct/BioGRID) [PMID 28514442, 33961781]; SCAF1 (BioGRID) [PMID 33961781]; SEC61A1 (BioGRID) [PMID 26344197, 35271311]; SEC61B (BioGRID) [PMID 35271311]; SF3B1 (BioGRID) [PMID 33961781]; SF3B2 (BioGRID) [PMID 33961781]; SIRT7 (BioGRID) [PMID 22586326]; SLC25A5 (BioGRID) [PMID 22939629]; SNAI1 (BioGRID) [PMID 29331416]; SND1 (BioGRID) [PMID 22939629]; SNRNP70 (BioGRID) [PMID 29802200]; SNU13 (BioGRID) [PMID 22939629]; SNW1 (IntAct) [PMID 20467437]; SOX2 (BioGRID) [PMID 34732716]; SREK1 (BioGRID) [PMID 33961781]; SRP14 (BioGRID) [PMID 22939629]; SRP19 (BioGRID) [PMID 35271311]; SRP54 (BioGRID) [PMID 35271311]; SRP68 (BioGRID) [PMID 35271311]; SRP72 (BioGRID) [PMID 35271311]; SRP9 (BioGRID) [PMID 35271311]; SRPRA (BioGRID) [PMID 35271311]; SRSF1 (BioGRID) [PMID 33961781]; SRSF10 (BioGRID) [PMID 33961781].
RPL19 interacts with SRSF5 (BioGRID) [PMID 33961781]; SRSF6 (BioGRID) [PMID 33961781]; SSB (BioGRID) [PMID 35271311]; SSR1 (BioGRID) [PMID 35271311]; SSR4 (BioGRID) [PMID 35271311]; STAM2 (IntAct) [PMID 31585087]; STAU1 (BioGRID) [PMID 23125841, 33961781]; STAU2 (BioGRID) [PMID 33961781]; STRBP (BioGRID) [PMID 33961781]; SURF6 (BioGRID) [PMID 33961781]; TAF1 (BIND) [PMID 12808131]; TARDBP (BioGRID) [PMID 20020773]; TEFM (BioGRID) [PMID 35271311]; TERF1 (IntAct/BioGRID) [PMID 21044950]; TEX15 (IntAct/BioGRID) [PMID 30021884]; TGOLN2 (BioGRID) [PMID 35696571]; THAP12 (BioGRID) [PMID 33961781]; TMEM132C (IntAct/BioGRID) [PMID 30021884]; TNIP2 (BioGRID) [PMID 27609421]; TOE1 (BioGRID) [PMID 33961781]; TOP2A (BioGRID) [PMID 35271311]; TP53 (BioGRID) [PMID 23443559, 31152661]; TRIM14 (BioGRID) [PMID 29053956]; TRIM25 (BioGRID) [PMID 29117863]; TRIM31 (BioGRID) [PMID 34650049].
RPL19 interacts with TRIM37 (BioGRID) [PMID 33194618]; TRIM67 (BioGRID) [PMID 36215168]; TRIM71 (BioGRID) [PMID 33961781]; TRMT1L (BioGRID) [PMID 35271311]; TUBB7P (BioGRID) [PMID 22939629]; TUFM (BioGRID) [PMID 22939629]; UBA52 (IntAct) [PMID 25901680, 29143818, 33479117]; UBE2L3 (IntAct) [PMID 19549727]; UBE2O (BioGRID) [PMID 34921745, 35271311, 36273042]; UBL4A (BioGRID) [PMID 23246001]; UFL1 (BioGRID) [PMID 32807901, 35271311]; UFM1 (BioGRID) [PMID 35271311]; USP15 (BioGRID) [PMID 33378683]; UTP23 (BioGRID) [PMID 33961781]; VCAM1 (IntAct) [PMID 22623428]; VCP (BioGRID) [PMID 35562734]; VIRMA (BioGRID) [PMID 29507755]; VRK1 (BioGRID) [PMID 28927264]; WDR5 (BioGRID) [PMID 33022573]; WDR55 (BioGRID) [PMID 33961781]; WDR74 (BioGRID) [PMID 33961781]; WWP1 (BioGRID) [PMID 35264565]; WWP2 (BioGRID) [PMID 31048545]; YAP1 (BioGRID) [PMID 25796446]; YBX1 (BioGRID) [PMID 33961781].
RPL19 interacts with YBX2 (BioGRID) [PMID 33961781]; YBX3 (BioGRID) [PMID 33961781]; YTHDC1 (BioGRID) [PMID 33961781]; YTHDC2 (BioGRID) [PMID 33961781]; YTHDF1 (BioGRID) [PMID 33961781]; YWHAQ (BioGRID) [PMID 15161933]; YWHAZ (IntAct/BioGRID) [PMID 15161933, 29530978]; ZBTB11 (BioGRID) [PMID 33961781]; ZBTB24 (BioGRID) [PMID 33961781]; ZC3H18 (IntAct/BioGRID) [PMID 29298432]; ZC3HAV1 (BioGRID) [PMID 33961781]; ZCRB1 (IntAct/BioGRID) [PMID 28514442, 33961781]; ZFP62 (BioGRID) [PMID 33961781]; ZFP91 (BioGRID) [PMID 33961781]; ZFR (BioGRID) [PMID 33961781]; ZKSCAN8 (BioGRID) [PMID 33961781]; ZNF16 (BioGRID) [PMID 33961781]; ZNF22 (BioGRID) [PMID 33961781]; ZNF346 (BioGRID) [PMID 33961781]; ZNF384 (BioGRID) [PMID 33961781]; ZNF512 (BioGRID) [PMID 33961781]; ZNF574 (BioGRID) [PMID 33961781]; ZNF624 (BioGRID) [PMID 33961781]; ZNF629 (BioGRID) [PMID 33961781]; ZNF646 (BioGRID) [PMID 33961781].
RPL19 interacts with ZNF668 (BioGRID) [PMID 33961781]; ZNF70 (BioGRID) [PMID 33961781]; ZNF768 (BioGRID) [PMID 33961781]; ZNF770 (BioGRID) [PMID 33961781]; ZNF771 (BioGRID) [PMID 33961781]; ZNF777 (BioGRID) [PMID 33961781]; ZRANB1 (BioGRID) [PMID 35944360]; ZSCAN25 (BioGRID) [PMID 33961781].
RPL19 is in a complex with ACTA2 (CORUM) [PMID 12777385]; ACTG2 (CORUM) [PMID 12777385]; BRIX1 (CORUM) [PMID 12777385]; DDX21 (CORUM) [PMID 12777385]; DHX9 (CORUM) [PMID 12777385]; DICER1 (CORUM) [PMID 17507929]; EBNA1BP2 (CORUM) [PMID 12777385]; EEF1A1 (CORUM) [PMID 12777385]; EEF2 (CORUM) [PMID 12777385]; EIF6 (CORUM) [PMID 17507929]; FAU (CORUM) [PMID 14681386]; FBL (CORUM) [PMID 12777385]; GNL3 (CORUM) [PMID 12777385]; H1-10 (CORUM) [PMID 12777385]; H1-3 (CORUM) [PMID 12777385]; H2BC14 (CORUM) [PMID 12777385]; HNRNPA1 (CORUM) [PMID 12777385]; HNRNPM (CORUM) [PMID 12777385]; HNRNPU (CORUM) [PMID 12777385]; IGF2BP1 (CORUM) [PMID 12777385]; ILF2 (CORUM) [PMID 12777385]; ILF3 (CORUM) [PMID 12777385]; LUC7L2 (CORUM) [PMID 12777385]; LYAR (CORUM) [PMID 12777385]; MOV10 (CORUM) [PMID 17507929].
RPL19 is in a complex with MYBBP1A (CORUM) [PMID 12777385]; NAP1L1 (CORUM) [PMID 12777385]; NCL (CORUM) [PMID 12777385]; NOLC1 (CORUM) [PMID 12777385]; NOP56 (CORUM) [PMID 12777385]; NOP58 (CORUM) [PMID 12777385]; NPM1 (CORUM) [PMID 12777385]; PWP1 (CORUM) [PMID 12777385]; RBM28 (CORUM) [PMID 12777385]; RNA28S5 (IntAct) [PMID 14681455, 25901680, 26684695, 30075139, 34081545, 36517592]; RNA5-8S5 (IntAct) [PMID 14681455, 25901680, 26684695, 30075139, 34081545, 36517592]; RNA5S17 (IntAct) [PMID 14681455, 25901680, 26684695, 30075139, 34081545, 36517592]; RPL10 (IntAct/CORUM) [PMID 12777385, 14681386, 14681455, 25901680, 26684695, 30075139 and 2 more]; RPL10A (IntAct/CORUM) [PMID 12777385, 14681386, 14681455, 17507929, 25901680, 26684695 and 3 more]; RPL10L (IntAct) [PMID 14681455, 25901680, 30075139]; RPL11 (IntAct/CORUM) [PMID 12777385, 14681386, 14681455, 17507929, 25901680, 26684695 and 3 more]; RPL12 (IntAct/CORUM) [PMID 12777385, 14681386, 14681455, 17507929, 25901680, 26684695 and 3 more]; RPL13 (IntAct/CORUM) [PMID 12777385, 14681386, 14681455, 17507929, 25901680, 26684695 and 3 more]; RPL13A (IntAct/CORUM) [PMID 12777385, 14681386, 14681455, 25901680, 26684695, 30075139 and 2 more]; RPL14 (IntAct/CORUM) [PMID 12777385, 14681386, 14681455, 17507929, 25901680, 26684695 and 3 more]; RPL15 (IntAct/CORUM) [PMID 12777385, 14681386, 14681455, 17507929, 25901680, 26684695 and 3 more]; RPL17 (IntAct/CORUM) [PMID 12777385, 14681386, 14681455, 25901680, 26684695, 30075139 and 2 more]; RPL18 (IntAct/CORUM) [PMID 12777385, 14681386, 14681455, 25901680, 26684695, 30075139 and 2 more]; RPL18A (IntAct/CORUM) [PMID 12777385, 14681386, 14681455, 17507929, 25901680, 26684695 and 3 more]; RPL21 (IntAct/CORUM) [PMID 12777385, 14681386, 14681455, 17507929, 25901680, 26684695 and 3 more].
RPL19 is in a complex with RPL22 (CORUM) [PMID 12777385, 14681386]; RPL23 (IntAct/CORUM) [PMID 12777385, 14681386, 14681455, 25901680, 26684695, 30075139 and 2 more]; RPL23A (IntAct/CORUM) [PMID 12777385, 14681386, 14681455, 25901680, 26684695, 30075139 and 2 more]; RPL24 (IntAct/CORUM) [PMID 12777385, 14681386, 14681455, 25901680, 26684695, 30075139 and 2 more]; RPL26 (CORUM) [PMID 12777385, 14681386]; RPL27 (IntAct/CORUM) [PMID 12777385, 14681386, 14681455, 17507929, 25901680, 26684695 and 3 more]; RPL27A (IntAct/CORUM) [PMID 12777385, 14681386, 14681455, 25901680, 26684695, 30075139 and 2 more]; RPL28 (IntAct/CORUM) [PMID 12777385, 14681386, 14681455, 17507929, 25901680, 26684695 and 3 more]; RPL29 (IntAct/CORUM) [PMID 12777385, 14681386, 14681455, 25901680, 26684695, 30075139 and 2 more]; RPL3 (IntAct/CORUM) [PMID 12777385, 14681386, 14681455, 25901680, 30075139]; RPL30 (IntAct/CORUM) [PMID 12777385, 14681386, 14681455, 17507929, 25901680, 26684695 and 3 more]; RPL31 (IntAct/CORUM) [PMID 12777385, 14681386, 14681455, 25901680, 26684695, 30075139 and 2 more]; RPL32 (IntAct/CORUM) [PMID 12777385, 14681386, 14681455, 17507929, 25901680, 26684695 and 3 more]; RPL34 (IntAct/CORUM) [PMID 14681386, 14681455, 17507929, 25901680, 26684695, 30075139 and 2 more]; RPL35 (IntAct/CORUM) [PMID 12777385, 14681386, 14681455, 25901680, 26684695, 30075139 and 2 more]; RPL35A (IntAct/CORUM) [PMID 12777385, 14681386, 14681455, 17507929, 25901680, 26684695 and 3 more]; RPL36 (IntAct/CORUM) [PMID 12777385, 14681386, 14681455, 17507929, 25901680, 26684695 and 3 more]; RPL36A (IntAct/CORUM) [PMID 12777385, 14681386, 14681455, 25901680, 26684695, 30075139 and 2 more]; RPL37 (IntAct/CORUM) [PMID 14681386, 14681455, 25901680, 26684695, 30075139, 34081545 and 1 more]; RPL37A (IntAct/CORUM) [PMID 12777385, 14681386, 14681455, 17507929, 25901680, 26684695 and 3 more]; RPL38 (IntAct/CORUM) [PMID 14681386, 14681455, 25901680, 26684695, 30075139, 34081545 and 1 more]; RPL39 (IntAct/CORUM) [PMID 12777385, 14681386, 14681455, 25901680, 26684695, 30075139 and 2 more]; RPL39L (IntAct) [PMID 14681455, 25901680, 30075139]; RPL3L (IntAct) [PMID 14681455, 25901680, 26684695, 30075139, 34081545, 36517592]; RPL4 (IntAct/CORUM) [PMID 12777385, 14681386, 14681455, 25901680, 26684695, 30075139 and 2 more].
RPL19 is in a complex with RPL41 (IntAct/CORUM) [PMID 14681386, 14681455, 25901680, 26684695, 30075139, 34081545 and 1 more]; RPL5 (IntAct/CORUM) [PMID 12777385, 14681386, 14681455, 25901680, 26684695, 30075139 and 2 more]; RPL6 (IntAct/CORUM) [PMID 12777385, 14681386, 14681455, 25901680, 26684695, 30075139 and 2 more]; RPL7 (IntAct/CORUM) [PMID 12777385, 14681386, 14681455, 17507929, 25901680, 26684695 and 3 more]; RPL7A (IntAct/CORUM) [PMID 12777385, 14681386, 14681455, 17507929, 25901680, 26684695 and 3 more]; RPL8 (IntAct/CORUM) [PMID 12777385, 14681386, 14681455, 25901680, 26684695, 30075139 and 2 more]; RPL9 (IntAct/CORUM) [PMID 12777385, 14681386, 14681455, 25901680, 26684695, 30075139 and 2 more]; RPL9P7 (IntAct/CORUM) [PMID 12777385, 14681386, 14681455, 25901680, 26684695, 30075139 and 2 more]; RPL9P8 (IntAct/CORUM) [PMID 12777385, 14681386, 14681455, 25901680, 26684695, 30075139 and 2 more]; RPLP0 (IntAct/CORUM) [PMID 12777385, 14681386, 14681455, 25901680, 26684695, 30075139 and 2 more]; RPLP1 (IntAct/CORUM) [PMID 12777385, 14681386, 14681455, 17507929, 25901680, 26684695 and 3 more]; RPLP2 (IntAct/CORUM) [PMID 12777385, 14681386, 14681455, 17507929, 25901680, 26684695 and 3 more]; RPS10 (CORUM) [PMID 14681386]; RPS11 (CORUM) [PMID 12777385, 14681386]; RPS12 (CORUM) [PMID 12777385, 14681386]; RPS13 (CORUM) [PMID 12777385, 14681386]; RPS14 (CORUM) [PMID 12777385, 14681386]; RPS15 (CORUM) [PMID 12777385, 14681386]; RPS15A (CORUM) [PMID 12777385, 14681386]; RPS16 (CORUM) [PMID 12777385, 14681386]; RPS17 (CORUM) [PMID 12777385, 14681386]; RPS18 (CORUM) [PMID 12777385, 14681386]; RPS19 (CORUM) [PMID 14681386]; RPS2 (CORUM) [PMID 12777385, 14681386]; RPS20 (CORUM) [PMID 14681386].
RPL19 is in a complex with RPS21 (CORUM) [PMID 14681386]; RPS23 (CORUM) [PMID 12777385, 14681386]; RPS24 (CORUM) [PMID 12777385, 14681386]; RPS25 (CORUM) [PMID 14681386]; RPS26 (CORUM) [PMID 14681386]; RPS27 (CORUM) [PMID 14681386]; RPS27A (CORUM) [PMID 14681386]; RPS28 (CORUM) [PMID 14681386]; RPS29 (CORUM) [PMID 12777385, 14681386]; RPS3 (CORUM) [PMID 14681386]; RPS3A (CORUM) [PMID 12777385, 14681386]; RPS4X (CORUM) [PMID 14681386]; RPS4Y1 (CORUM) [PMID 14681386]; RPS5 (CORUM) [PMID 14681386]; RPS6 (CORUM) [PMID 12777385, 14681386]; RPS7 (CORUM) [PMID 12777385, 14681386]; RPS8 (CORUM) [PMID 12777385, 14681386]; RPS9 (CORUM) [PMID 12777385, 14681386]; RPSA (CORUM) [PMID 14681386]; RSL1D1 (CORUM) [PMID 12777385]; RSL24D1 (CORUM) [PMID 17507929]; SCYL2 (CORUM) [PMID 12777385]; SLC25A5 (CORUM) [PMID 12777385]; SNU13 (CORUM) [PMID 12777385]; SRP14 (CORUM) [PMID 12777385].
RPL19 is in a complex with SRPK1 (CORUM) [PMID 12777385]; TCOF1 (CORUM) [PMID 12777385]; TOP1 (CORUM) [PMID 12777385]; TUBA1A (CORUM) [PMID 12777385]; TUBB1 (CORUM) [PMID 12777385]; TUFM (CORUM) [PMID 12777385]; U2AF1 (CORUM) [PMID 12777385]; U2AF2 (CORUM) [PMID 12777385]; UBA52 (IntAct/CORUM) [PMID 14681386, 14681455, 25901680, 26684695, 30075139, 34081545 and 1 more]; YBX1 (CORUM) [PMID 12777385].